Organism: Homo sapiens
Source: Orphanet rare diseases and associated genes

Associated genes (4):
- NKX2-5 (NK2 homeobox 5): modifying germline mutation, PMID:22179962
- SCN1B (sodium voltage-gated channel beta subunit 1): disease-causing germline mutation(s) (loss of function), PMID:18464934
- SCN5A (sodium voltage-gated channel alpha subunit 5): disease-causing germline mutation(s) (loss of function), PMID:12598077 PMID:19251209 PMID:22717692
- TRPM4 (transient receptor potential cation channel subfamily M member 4): disease-causing germline mutation(s) (gain of function), PMID:19726882 PMID:20562447

Disease: Hereditary progressive cardiac conduction defect
A genetic cardiac rhythm disease that may progress to complete atrioventricular (AV) block. The disease is either asymptomatic or manifests as dyspnea, dizziness, syncope, abdominal pain, heart failure or sudden death.
Identifier: ORPHA:871
Parent terms: is a Genetic cardiac rhythm disease
